PMC10622988__F4
Homo sapiens, Harmonizome dataset PFOCR Pathway Figure Associations 2024

Tumor-associated signaling pathways influenced by lncRNA SOX21-AS1 in breast cancer, lung adenocarcinoma, and glioma (Pathway Figure Optical Character Recognition, )

Study: PMC10622988
Link: https://pfocr.wikipathways.org/figures/PMC10622988__F4.html
Set type: pathway
Association: protein-pathway associations extracted from figures in published literature
Measurement: association by literature curation

Genes (7):
- CCND1 (cyclin D1)
- CTNNB1 (catenin beta 1)
- LATS2 (large tumor suppressor kinase 2)
- MST1 (macrophage stimulating 1)
- NF2 (NF2, moesin-ezrin-radixin like (MERLIN) tumor suppressor)
- TSPAN8 (tetraspanin 8)
- WWC1 (WW and C2 domain containing 1)
